Organism: Rattus norvegicus
Source: Rat Genome Database disease ontology annotations
Evidence codes: ISO sequence orthology

Genes annotated directly (1):
- Eln (elastin): ISO from OMIM; ISO from ClinVar PMID:11175284

Disease: autosomal dominant cutis laxa 1
An autosomal dominant cutis laxa that has material basis in heterozygous mutations in the ELN gene on chromosome 7q11.
Identifier: DOID:0070130
Synonyms: ADCL1
Parent terms: is a autosomal dominant cutis laxa
